MFAP2 (Homo sapiens): relations recorded in curated interaction databases

MFAP2 interacts with BGN (BioGRID/HPRD) [PMID 11723132]; CCDC8 (BioGRID) [PMID 24711643]; COL4A3 (BioGRID/HPRD) [PMID 9278443]; ELN (HPRD) [PMID 8761465]; FBN1 (BioGRID/HPRD) [PMID 11481325]; FBN2 (HPRD) [PMID 15044481]; HOXA1 (IntAct/BioGRID) [PMID 32296183]; WDR76 (BioGRID) [PMID 31353912].